Gene set: response to pain (GO:0048265)
Species: Drosophila melanogaster
Database: FlyEnrichr library GO Biological Process GeneRIF Predicted zscore
Set type: genes predicted for the term from their co-expression with genes already linked to it

Genes (61):
- krz (kurtz)
- sl (small wing)
- Sirt1 (Sirtuin 1)
- EcR (Ecdysone receptor)
- SoYb (Sister of Yb)
- PlexA (Plexin A)
- ck (crinkled)
- l(2)gl (lethal (2) giant larvae)
- piwi (P-element induced wimpy testis)
- Wnt4 (Wnt oncogene analog 4)
- for (foraging)
- LamC (Lamin C)
- Tak1 (TGF-beta activated kinase 1)
- magu (magu)
- aPKC (atypical protein kinase C)
- IKKepsilon (I-kappaB kinase epsilon)
- Nup98-96 (Nucleoporin 98-96kD)
- armi (armitage)
- shg (shotgun)
- rgn (regeneration)
- Nrg (Neuroglian)
- spn-E (spindle E)
- TyrRII (Tyramine receptor II)
- mys (myospheroid)
- cno (canoe)
- AdamTS-A (ADAM metallopeptidase with thrombospondin type 1 motif A)
- Cip4 (Cdc42-interacting protein 4)
- CalpA (Calpain-A)
- vn (vein)
- CenG1A (Centaurin gamma 1A)
- chico (chico)
- Lrrk (Leucine-rich repeat kinase)
- Khc (Kinesin heavy chain)
- Ephrin (ephrin)
- disp (dispatched)
- Tnks (tankyrase)
- Mctp (Multiple C2 domain and transmembrane region protein)
- Nrx-IV (Neurexin IV)
- CG3632 (uncharacterized protein)
- Ptp10D (Protein tyrosine phosphatase 10D)
- dlp (dally-like)
- jvl (javelin-like)
- vari (varicose)
- Ask1 (Apoptotic signal-regulating kinase 1)
- Stat92E (Signal-transducer and activator of transcription protein at 92E)
- l(2)gd1 (lethal (2) giant discs 1)
- kel (kelch)
- DCP2 (Decapping protein 2)
- kug (kugelei)
- g (garnet)
- Sfmbt (Scm-related gene containing four mbt domains)
- Snap24 (Synaptosomal-associated protein 24kDa)
- Ret (Ret oncogene)
- Patronin (patronin)
- Ptp69D (Protein tyrosine phosphatase 69D)
- Atg7 (Autophagy-related 7)
- drpr (draper)
- Rac2 (Rac2)
- Hip14 (Huntingtin-interacting protein 14)
- mew (multiple edematous wings)
- rhea (rhea)
